Organism: Homo sapiens
Source: Rat Genome Database disease ontology annotations
Evidence codes: IAGP association of genotype and phenotype

Genes annotated directly (1):
- POLG (DNA polymerase gamma, catalytic subunit): IAGP from OMIM; IAGP from ClinVar PMID:11431686; IAGP from ClinVar PMID:11555352; 26 more

Disease: mitochondrial DNA depletion syndrome 4B
A mitochondrial DNA depletion syndrome that is characterized by chronic gastrointestinal dysmotility and pseudoobstruction, cachexia, progressive external ophthalmoplegia, axonal sensory ataxic neuropathy, and muscle weakness, and has material basis in autosomal recessive inheritance of compound heterozygous mutation in the mitochondrial DNA polymerase gamma gene (POLG) on chromosome 15q26.
Identifier: DOID:0080123
Synonyms: mitochondrial DNA depletion syndrome 4B (MNGIE type); mitochondrial neurogastrointestinal encephalopathy syndrome, POLG-related; MNGIE, POLG-related; MTDPS4B
Parent terms: is a autosomal recessive disease; is a Mitochondrial DNA Depletion Syndrome, MNGIE Type
